Phenotype: Intrahepatic cholestasis
Species: Homo sapiens
Database: Human Phenotype Ontology gene annotations
Description: Impairment of bile flow due to obstruction in the small bile ducts within the liver.
Identifier: HP:0001406
Parent terms: is a Cholestasis; is a Abnormal liver physiology
Child terms with annotated genes: Intrahepatic cholestasis with episodic jaundice (2)

Genes with this phenotype in their diseases (25):
- ABCB4 (ATP binding cassette subfamily B member 4): progressive familial intrahepatic cholestasis type 3 (OMIM:602347); Low phospholipid-associated cholelithiasis (ORPHA:69663, very frequent); cholestasis, intrahepatic, of pregnancy, 3 (OMIM:614972)
- MPV17 (mitochondrial inner membrane protein MPV17): mitochondrial DNA depletion syndrome 6 (hepatocerebral type) (OMIM:256810, 3/3)
- PEX14 (peroxisomal biogenesis factor 14): peroxisome biogenesis disorder 13A (Zellweger) (OMIM:614887, 1/1)
- SC5D (sterol-C5-desaturase): Lathosterolosis (ORPHA:46059, frequent); lathosterolosis (OMIM:607330, 1/2)
- ZFYVE19 (zinc finger FYVE-type containing 19): cholestasis, progressive familial intrahepatic, 9 (OMIM:619849, 2/9)
- ATP8B1 (ATPase phospholipid transporting 8B1): progressive familial intrahepatic cholestasis type 3 (OMIM:602347); cholestasis, intrahepatic, of pregnancy, 1 (OMIM:147480)
- IARS1 (isoleucyl-tRNA synthetase 1): growth retardation, intellectual developmental disorder, hypotonia, and hepatopathy (OMIM:617093, 1/1)
- ABCB11 (ATP binding cassette subfamily B member 11): progressive familial intrahepatic cholestasis type 2 (OMIM:601847); progressive familial intrahepatic cholestasis type 3 (OMIM:602347); benign recurrent intrahepatic cholestasis type 2 (OMIM:605479, occasional)
- SLC25A13 (solute carrier family 25 member 13): neonatal intrahepatic cholestasis due to citrin deficiency (OMIM:605814)
- SLC51A (solute carrier family 51 member A): cholestasis, progressive familial intrahepatic, 6 (OMIM:619484, 1/1)
- FOCAD (focadhesin): liver disease, severe congenital (OMIM:619991, 5/14)
- TJP2 (tight junction protein 2): cholestasis, progressive familial intrahepatic, 4 (OMIM:615878, 14/14)
- HSD3B7 (hydroxy-delta-5-steroid dehydrogenase, 3 beta- and steroid delta-isomerase 7): congenital bile acid synthesis defect 1 (OMIM:607765)
- FH (fumarate hydratase): fumaric aciduria (OMIM:606812, 2/2)
- VPS50 (VPS50 subunit of EARP/GARPII complex): neurodevelopmental disorder with microcephaly, seizures, and neonatal cholestasis (OMIM:619685, 1/2)
- AP1B1 (adaptor related protein complex 1 subunit beta 1): MEDNIK syndrome (ORPHA:171851, frequent)
- AKR1D1 (aldo-keto reductase family 1 member D1): congenital bile acid synthesis defect 2 (OMIM:235555)
- AP1S1 (adaptor related protein complex 1 subunit sigma 1): MEDNIK syndrome (ORPHA:171851, frequent)
- HBB (hemoglobin subunit beta): Sickle cell anemia (ORPHA:232, occasional)
- PGM1 (phosphoglucomutase 1): PGM1-congenital disorder of glycosylation (OMIM:614921, 2/19)
- SLC2A2 (solute carrier family 2 member 2): glycogen storage disease due to GLUT2 deficiency (OMIM:227810, 1/3)
- AMACR (alpha-methylacyl-CoA racemase): congenital bile acid synthesis defect 4 (OMIM:214950)
- UBR1 (ubiquitin protein ligase E3 component n-recognin 1): Johanson-Blizzard syndrome (OMIM:243800, 1/1)
- PKHD1 (PKHD1 ciliary IPT domain containing fibrocystin/polyductin): Caroli disease (ORPHA:53035, frequent)
- CYP7B1 (cytochrome P450 family 7 subfamily B member 1): congenital bile acid synthesis defect 3 (OMIM:613812)

Further genes annotated to more specific terms (1):
ASAH1
